GO term: regulation of elastin catabolic process
Species: Pseudomonas aeruginosa PAO1
Database: Gene Ontology annotations
Description: Any process that modulates the rate, frequency or extent of elastin catabolism, the chemical reactions and pathways resulting in the breakdown of elastin.
Identifier: GO:0060310
Synonyms: regulation of elastin catabolism; regulation of elastin degradation
Parent terms: is a regulation of protein catabolic process; is a regulation of glycoprotein metabolic process
Regulates: regulates elastin catabolic process
Child terms with annotated genes: negative regulation of elastin catabolic process (1)
Aspect: biological process
Evidence codes: IMP mutant phenotype

Genes annotated directly (1):
- lasR (transcriptional regulator LasR): involved in, IMP PMID:1902216

Further genes annotated to more specific terms (1):
rsaL
